Gene set: PMC1482699__F5
Species: Homo sapiens
Database: Harmonizome dataset PFOCR Pathway Figure Associations 2023
Description: GenMAPP growth hormone (Gh) signaling pathway (Pathway Figure Optical Character Recognition, )
Study: PMC1482699
Link: https://pfocr.wikipathways.org/figures/PMC1482699__F5.html
Set type: pathway

Genes (29):
- AK3 (adenylate kinase 3)
- AR (androgen receptor)
- CALM2 (calmodulin 2)
- CEBPA (CCAAT enhancer binding protein alpha)
- CEBPB (CCAAT enhancer binding protein beta)
- CEBPD (CCAAT enhancer binding protein delta)
- CRK (CRK proto-oncogene, adaptor protein)
- CUL2 (cullin 2)
- DAO (D-amino acid oxidase)
- DUSP19 (dual specificity phosphatase 19)
- ELK1 (ETS transcription factor ELK1)
- FURIN (furin, paired basic amino acid cleaving enzyme)
- FYN (FYN proto-oncogene, Src family tyrosine kinase)
- GHR (growth hormone receptor)
- GHRH (growth hormone releasing hormone)
- GHRHR (growth hormone releasing hormone receptor)
- GHRL (ghrelin and obestatin prepropeptide)
- GRB10 (growth factor receptor bound protein 10)
- IRS2 (insulin receptor substrate 2)
- NMI (N-myc and STAT interactor)
- PTPRT (protein tyrosine phosphatase receptor type T)
- SOCS2 (suppressor of cytokine signaling 2)
- SOCS4 (suppressor of cytokine signaling 4)
- SP1 (Sp1 transcription factor)
- SP3 (Sp3 transcription factor)
- SSTR2 (somatostatin receptor 2)
- STAT2 (signal transducer and activator of transcription 2)
- STAT4 (signal transducer and activator of transcription 4)
- STAT5B (signal transducer and activator of transcription 5B)
